5-phosphoribose 1-diphosphate biosynthetic process
Caenorhabditis elegans, Gene Ontology annotations

The chemical reactions and pathways resulting in the formation of 5-phosphoribose 1-diphosphate, also known as 5-phosphoribosyl-1-pyrophosphate.

Identifier: GO:0006015
Synonyms: 5-phosphoribose 1-diphosphate anabolism; 5-phosphoribose 1-diphosphate biosynthesis; 5-phosphoribose 1-diphosphate formation; 5-phosphoribose 1-diphosphate synthesis; 5-phosphoribosyl-1-pyrophosphate biosynthesis; 5-phosphoribosyl-1-pyrophosphate biosynthetic process
Parent terms: is a ribose phosphate biosynthetic process; is a 5-phosphoribose 1-diphosphate metabolic process
Aspect: biological process
Evidence codes: IBA biological aspect of ancestor; IEA electronic annotation

Genes annotated directly (2):
- prps-1 (ribose-phosphate diphosphokinase): involved in, IBA; IEA
- W04G3.5 (Ribose-phosphate pyrophosphokinase N-terminal domain-containing protein): involved in, IBA
